Phenotype: presynaptic ribbon
Species: Drosophila melanogaster
Database: FlyBase phenotype annotations (phenotypic class, or the anatomical structure affected)
Description: An organelle at the input site of a synapse, the presumed structure for vesicle exocytosis, comprising a central pedestal but often with several components (e.g. a platform in recent groups of Diptera).
Identifier: FBbt:00005122
Parent terms: is a cell component; part of synapse

Genes whose perturbation gives this phenotype (1):
- lbm (late bloomer): lbm<Y13> PMID:8596956
